Severe acute respiratory syndrome
Homo sapiens, miEAA, MNDR precursor

microRNAs (526):
hsa-mir-27a, hsa-mir-624, hsa-mir-1234, hsa-mir-342, hsa-mir-760, hsa-mir-338, hsa-mir-23a, hsa-mir-140, hsa-mir-663b, hsa-mir-1302-5, hsa-mir-642b, hsa-mir-658, hsa-mir-512-2, hsa-mir-527, hsa-mir-151b, hsa-mir-508, hsa-mir-125a, hsa-mir-614, hsa-mir-621, hsa-mir-1302-2, hsa-mir-518a-2, hsa-mir-642a, hsa-mir-320b-1, hsa-mir-602, hsa-mir-425,
hsa-mir-1285-2, hsa-mir-675, hsa-mir-548a-1, hsa-mir-135b, hsa-mir-23b, hsa-mir-378b, hsa-mir-101-1, hsa-mir-7-2, hsa-mir-423, hsa-mir-617, hsa-mir-149, hsa-mir-300, hsa-mir-516b-1, hsa-mir-134, hsa-mir-513b, hsa-mir-515-1, hsa-mir-25, hsa-mir-133a-2, hsa-mir-196a-1, hsa-mir-513a-1, hsa-mir-490, hsa-mir-130a, hsa-mir-548d-1, hsa-mir-520b, hsa-mir-208b,
hsa-mir-199a-1, hsa-mir-660, hsa-mir-297, hsa-mir-1229, hsa-let-7e, hsa-mir-125b-2, hsa-mir-1227, hsa-mir-455, hsa-mir-181c, hsa-let-7c, hsa-mir-1302-3, hsa-mir-20b, hsa-mir-1909, hsa-mir-99a, hsa-mir-632, hsa-mir-103b-2, hsa-mir-378f, hsa-mir-31, hsa-mir-95, hsa-mir-204, hsa-mir-552, hsa-mir-661, hsa-let-7d, hsa-mir-507, hsa-mir-1302-4,
hsa-mir-378d-1, hsa-mir-567, hsa-mir-1228, hsa-mir-583, hsa-mir-519a-2, hsa-mir-378g, hsa-mir-323b, hsa-mir-451b, hsa-mir-200a, hsa-mir-148a, hsa-mir-487a, hsa-mir-181a-1, hsa-mir-569, hsa-mir-590, hsa-mir-1231, hsa-mir-145, hsa-mir-337, hsa-mir-1323, hsa-mir-506, hsa-mir-489, hsa-mir-199b, hsa-mir-381, hsa-mir-625, hsa-mir-187, hsa-mir-129-2,
hsa-mir-299, hsa-mir-1285-1, hsa-mir-141, hsa-mir-933, hsa-mir-375, hsa-mir-339, hsa-mir-520a, hsa-mir-1202, hsa-mir-517a, hsa-mir-647, hsa-mir-195, hsa-mir-504, hsa-mir-143, hsa-mir-302e, hsa-mir-1207, hsa-mir-491, hsa-mir-200b, hsa-mir-655, hsa-mir-548d-2, hsa-mir-376b, hsa-mir-362, hsa-mir-196a-2, hsa-mir-509-2, hsa-mir-2110, hsa-mir-302d,
hsa-mir-941-1, hsa-mir-1302-1, hsa-mir-26a-1, hsa-mir-370, hsa-mir-1245a, hsa-mir-148b, hsa-mir-601, hsa-mir-16-2, hsa-let-7b, hsa-mir-372, hsa-mir-223, hsa-mir-194-1, hsa-mir-302a, hsa-mir-320b-2, hsa-mir-411, hsa-mir-22, hsa-mir-495, hsa-mir-329-2, hsa-mir-18a, hsa-mir-96, hsa-mir-1303, hsa-mir-378h, hsa-mir-708, hsa-mir-550a-3, hsa-mir-629,
hsa-mir-147a, hsa-mir-652, hsa-mir-668, hsa-mir-1181, hsa-mir-124-3, hsa-mir-181a-2, hsa-mir-592, hsa-mir-383, hsa-mir-515-2, hsa-mir-409, hsa-mir-630, hsa-mir-196b, hsa-mir-874, hsa-mir-135a-1, hsa-mir-199a-2, hsa-mir-571, hsa-mir-657, hsa-mir-518c, hsa-mir-34a, hsa-mir-146b, hsa-mir-33a, hsa-mir-9-2, hsa-mir-132, hsa-mir-376c, hsa-mir-765,
hsa-mir-454, hsa-mir-1305, hsa-mir-518a-1, hsa-mir-30d, hsa-mir-524, hsa-mir-526a-2, hsa-mir-450a-1, hsa-mir-542, hsa-mir-451a, hsa-mir-98, hsa-mir-193a, hsa-mir-103a-1, hsa-mir-548b, hsa-mir-718, hsa-mir-153-2, hsa-mir-603, hsa-mir-433, hsa-mir-514a-2, hsa-mir-608, hsa-mir-29b-1, hsa-mir-711, hsa-mir-106a, hsa-mir-519c, hsa-mir-7-1, hsa-mir-369,
hsa-mir-9-1, hsa-mir-518e, hsa-mir-133a-1, hsa-mir-365a, hsa-mir-21, hsa-mir-520g, hsa-mir-767, hsa-mir-522, hsa-mir-498, hsa-mir-1469, hsa-mir-154, hsa-mir-16-1, hsa-mir-873, hsa-mir-30b, hsa-mir-584, hsa-mir-595, hsa-mir-526b, hsa-mir-519b, hsa-mir-193b, hsa-mir-107, hsa-mir-650, hsa-mir-516a-1, hsa-mir-450b, hsa-mir-30e, hsa-mir-449b,
hsa-mir-509-3, hsa-mir-599, hsa-mir-577, hsa-mir-181d, hsa-mir-494, hsa-mir-155, hsa-mir-941-3, hsa-mir-449c, hsa-mir-365b, hsa-mir-517c, hsa-mir-15b, hsa-mir-633, hsa-mir-135a-2, hsa-mir-646, hsa-let-7a-3, hsa-mir-320d-2, hsa-mir-520h, hsa-mir-302f, hsa-mir-208a, hsa-mir-127, hsa-mir-34b, hsa-let-7f-2, hsa-mir-605, hsa-mir-1246, hsa-mir-493,
hsa-mir-212, hsa-mir-128-2, hsa-mir-519d, hsa-mir-1-1, hsa-mir-136, hsa-mir-514a-3, hsa-mir-1183, hsa-mir-551a, hsa-mir-499a, hsa-mir-221, hsa-mir-1-2, hsa-mir-422a, hsa-mir-328, hsa-mir-570, hsa-mir-3130-2, hsa-mir-1233-1, hsa-mir-526a-1, hsa-mir-105-1, hsa-mir-3130-1, hsa-mir-1258, hsa-mir-449a, hsa-mir-105-2, hsa-mir-210, hsa-mir-361, hsa-mir-648,
hsa-mir-379, hsa-mir-19a, hsa-mir-616, hsa-mir-1296, hsa-mir-152, hsa-mir-326, hsa-mir-182, hsa-mir-15a, hsa-mir-593, hsa-mir-501, hsa-mir-224, hsa-mir-211, hsa-mir-663a, hsa-mir-129-1, hsa-mir-519a-1, hsa-mir-222, hsa-mir-378i, hsa-mir-7-3, hsa-mir-421, hsa-mir-564, hsa-mir-376a-1, hsa-mir-502, hsa-mir-513a-2, hsa-mir-1302-7, hsa-mir-99b,
hsa-mir-505, hsa-mir-301a, hsa-mir-640, hsa-mir-488, hsa-mir-500b, hsa-mir-922, hsa-mir-550b-1, hsa-mir-137, hsa-mir-216b, hsa-mir-1260a, hsa-mir-483, hsa-mir-340, hsa-mir-384, hsa-mir-744, hsa-mir-521-1, hsa-mir-610, hsa-mir-190b, hsa-mir-539, hsa-mir-615, hsa-mir-92a-1, hsa-mir-32, hsa-mir-378d-2, hsa-mir-151a, hsa-mir-1224, hsa-mir-513c,
hsa-mir-516a-2, hsa-mir-575, hsa-let-7a-2, hsa-mir-1249, hsa-mir-758, hsa-mir-450a-2, hsa-mir-1179, hsa-mir-147b, hsa-mir-941-4, hsa-mir-345, hsa-mir-24-2, hsa-mir-320d-1, hsa-mir-19b-2, hsa-mir-301b, hsa-mir-3151, hsa-mir-598, hsa-mir-184, hsa-mir-1827, hsa-mir-1302-8, hsa-mir-659, hsa-mir-516b-2, hsa-mir-30a, hsa-mir-520c, hsa-mir-520f, hsa-mir-591,
hsa-mir-377, hsa-mir-3148, hsa-mir-325, hsa-mir-376a-2, hsa-mir-218-1, hsa-mir-942, hsa-mir-28, hsa-mir-523, hsa-mir-20a, hsa-mir-622, hsa-mir-509-1, hsa-mir-142, hsa-mir-1293, hsa-mir-29c, hsa-mir-550a-1, hsa-mir-150, hsa-mir-636, hsa-mir-202, hsa-mir-374b, hsa-mir-205, hsa-mir-378e, hsa-mir-3186, hsa-mir-92a-2, hsa-mir-544a, hsa-mir-216a,
hsa-mir-186, hsa-mir-3163, hsa-mir-938, hsa-mir-144, hsa-mir-190a, hsa-mir-637, hsa-mir-548a-3, hsa-mir-1290, hsa-mir-103a-2, hsa-mir-320e, hsa-mir-181b-1, hsa-mir-499b, hsa-mir-183, hsa-mir-181b-2, hsa-mir-10a, hsa-mir-766, hsa-mir-3179-3, hsa-mir-544b, hsa-mir-3179-2, hsa-mir-503, hsa-mir-197, hsa-mir-188, hsa-mir-346, hsa-mir-215, hsa-mir-550b-2,
hsa-mir-320c-1, hsa-mir-363, hsa-mir-130b, hsa-mir-3196, hsa-mir-612, hsa-let-7i, hsa-mir-33b, hsa-mir-1256, hsa-mir-320a, hsa-mir-139, hsa-mir-424, hsa-mir-30c-2, hsa-mir-1233-2, hsa-mir-572, hsa-mir-296, hsa-let-7a-1, hsa-mir-320c-2, hsa-mir-885, hsa-mir-452, hsa-mir-331, hsa-mir-525, hsa-mir-518f, hsa-mir-520e, hsa-mir-218-2, hsa-mir-217,
hsa-mir-448, hsa-mir-198, hsa-mir-519e, hsa-mir-638, hsa-mir-1275, hsa-mir-19b-1, hsa-mir-500a, hsa-mir-1471, hsa-mir-122, hsa-mir-1266, hsa-mir-4306, hsa-mir-484, hsa-mir-126, hsa-mir-138-1, hsa-mir-1915, hsa-mir-206, hsa-mir-24-1, hsa-mir-27b, hsa-mir-373, hsa-mir-324, hsa-mir-30c-1, hsa-mir-191, hsa-mir-374a, hsa-mir-548c, hsa-let-7g,
hsa-mir-497, hsa-mir-432, hsa-mir-133b, hsa-mir-548a-2, hsa-mir-92b, hsa-mir-302b, hsa-mir-29a, hsa-mir-520d, hsa-mir-26a-2, hsa-mir-1245b, hsa-mir-100, hsa-mir-492, hsa-mir-192, hsa-mir-335, hsa-mir-487b, hsa-mir-18b, hsa-mir-153-1, hsa-mir-1297, hsa-mir-550a-2, hsa-mir-561, hsa-mir-1271, hsa-mir-26b, hsa-mir-185, hsa-mir-431, hsa-mir-93,
hsa-mir-101-2, hsa-mir-329-1, hsa-mir-124-2, hsa-mir-4257, hsa-mir-9-3, hsa-mir-1299, hsa-mir-378c, hsa-mir-3179-1, hsa-mir-2355, hsa-mir-103b-1, hsa-mir-514a-1, hsa-mir-124-1, hsa-mir-512-1, hsa-mir-378a, hsa-mir-34c, hsa-mir-330, hsa-mir-510, hsa-mir-138-2, hsa-mir-3940, hsa-mir-382, hsa-mir-1286, hsa-mir-125b-1, hsa-mir-596, hsa-mir-518b, hsa-mir-1273c,
hsa-mir-10b, hsa-mir-628, hsa-mir-944, hsa-mir-429, hsa-mir-532, hsa-mir-367, hsa-mir-128-1, hsa-mir-106b, hsa-mir-1322, hsa-mir-194-2, hsa-mir-521-2, hsa-mir-410, hsa-mir-485, hsa-mir-323a, hsa-mir-557, hsa-mir-1302-6, hsa-mir-302c, hsa-mir-146a, hsa-mir-29b-2, hsa-mir-671, hsa-mir-200c, hsa-mir-1301, hsa-mir-298, hsa-let-7f-1, hsa-mir-371a,
hsa-mir-2861
